Organism: Mus musculus
Source: miEAA, miRWalk Organs mature

microRNAs (3):
mmu-let-7a-5p, mmu-miR-126a-3p, mmu-miR-145a-5p

microRNA set: Bone Marrow Cells
